# Lynch syndrome 1

Organism: Homo sapiens
Source: Rat Genome Database disease ontology annotations
Evidence codes: EXP inferred from experiment; IAGP association of genotype and phenotype

A Lynch syndrome that has material basis in heterozygous mutations in the MSH2 gene on chromosome 2p21-p16.

Genes annotated directly (10):
- MLH1 (mutL homolog 1): IAGP from ClinVar; IAGP from ClinVar PMID:08808596; IAGP from ClinVar PMID:10037723; 73 more
- PMS1 (PMS1 homolog 1, mismatch repair system component): EXP from CTD; IAGP from ClinVar PMID:25741868
- CTSA (cathepsin A): IAGP from ClinVar PMID:25741868
- ATM (ATM serine/threonine kinase): IAGP from ClinVar PMID:25741868
- PALB2 (partner and localizer of BRCA2): IAGP from ClinVar PMID:25741868
- PMS2 (PMS1 homolog 2, mismatch repair system component): IAGP from ClinVar; IAGP from ClinVar PMID:16472587; IAGP from ClinVar PMID:17576681; 5 more
- EPCAM (epithelial cell adhesion molecule): EXP from CTD PMID:19098912; IAGP from ClinVar; IAGP from ClinVar PMID:20683652; 2 more
- MSH2 (mutS homolog 2): EXP from CTD PMID:19098912; IAGP from ClinVar; IAGP from OMIM; 100 more
- CHEK2 (checkpoint kinase 2): IAGP from ClinVar
- MSH6 (mutS homolog 6): IAGP from ClinVar; IAGP from ClinVar PMID:14520694; IAGP from ClinVar PMID:14961575; 11 more

Identifier: DOID:0070271
Synonyms: COCA 1; COCA1; Colon cancer, familial nonpolyposis, type 1; FCC1; hereditary non-polyposis colon cancer type 1; hereditary nonpolyposis colorectal cancer, type 1
Parent terms: is a Lynch syndrome
